# RIC3

Organism: Homo sapiens
Source: miEAA, NPInter mature

microRNAs (2):
- hsa-miR-1278
- hsa-miR-4264
